Organism: Canis lupus familiaris
Source: Gene Ontology annotations
Aspect: biological process
Evidence codes: IEA electronic annotation

Genes annotated directly (1):
- EPHA4 (EPH receptor A4): involved in, IEA

GO term: corticospinal tract morphogenesis
Generation of a long process of a pyramidal cell, that carries efferent (outgoing) action potentials from the cell body in cerebral cortex layer V towards target cells in the gray matter of the spinal cord. This axonal process is a member of those that make up the corticospinal tract.
Identifier: GO:0021957
Synonyms: corticospinal tract axonogenesis; CST axonogenesis
Parent terms: is a central nervous system projection neuron axonogenesis
